Organism: Arabidopsis thaliana
Source: Gene Ontology annotations
Aspect: molecular function
Evidence codes: IDA direct assay; IEA electronic annotation

Genes annotated directly (2):
- AT1G26220 (Acyl-CoA N-acyltransferases (NAT) superfamily protein): enables, IDA PMID:31698875; IEA
- NSI (nuclear shuttle interacting): enables, IDA PMID:25250906; IEA

GO term: aralkylamine N-acetyltransferase activity
Catalysis of the reaction: a 2-arylethylamine + acetyl-CoA = an N-acetyl-2-arylethylamine + CoA + H+.
Identifier: GO:0004059
Parent terms: is a N-acetyltransferase activity
